SREBP-SCAP complex retention in endoplasmic reticulum
Bos taurus, Gene Ontology annotations

Any process in which the SREBP-SCAP complex is maintained in the endoplasmic reticulum and prevented from moving elsewhere. The SREBP-SCAP complex is formed by the association of sterol regulatory element binding protein (SREBP) and SREBP-cleavage-activating protein (SCAP). In the absence of sterols, the SREBP-SCAP complex is packaged into COPII vesicles and travels to the Golgi apparatus to be processed. In the presence of sterols, the complex binds ER-resident proteins such as INSIG, which retain the complex in the ER.

Identifier: GO:0036316
Parent terms: is a maintenance of protein localization in endoplasmic reticulum; is a negative regulation of SREBP signaling pathway; part of cellular response to sterol
Aspect: biological process
Evidence codes: IBA biological aspect of ancestor; IEA electronic annotation

Genes annotated directly (2):
- INSIG2 (insulin induced gene 2): involved in, IBA
- INSIG1 (insulin induced gene 1): involved in, IEA; IBA
